Organism: Danio rerio
Source: Gene Ontology annotations
Aspect: molecular function
Evidence codes: IEA electronic annotation; ISS sequence or structural similarity

Genes annotated directly (2):
- nudt17 (nudix (nucleoside diphosphate linked moiety X)-type motif 17): enables, IEA; ISS
- dcp1a (decapping mRNA 1A): enables, IEA

GO term: 5'-(N(7)-methylguanosine 5'-triphospho)-[mRNA] hydrolase activity
Catalysis of the reaction: a 5'-end (N7-methyl 5'-triphosphoguanosine)-ribonucleoside in mRNA + H2O = a 5'-end phospho-ribonucleoside in mRNA + N7-methyl-GDP + H+.
Identifier: GO:0140933
Synonyms: m(7)GpppN-mRNA hydrolase activity
Parent terms: is a pyrophosphatase activity
